Organism: Mus musculus
Source: CellMarker 2.0
Tissue: Aorta
Condition: normal

Marker genes (11):
- Cd68 (CD68 antigen): experiment (PMID 31988506, 34548614, 34862465); single-cell sequencing (PMID 29545365)
- Lgals3 (lectin, galactose binding, soluble 3): experiment (PMID 31988506)
- C1qb (complement component 1, q subcomponent, beta polypeptide): experiment (PMID 34548614)
- Cd14 (CD14 antigen): experiment (PMID 35132073); single-cell sequencing (PMID 29545365)
- Vcam: review (PMID 34029141)
- Fcgr1 (Fc receptor, IgG, high affinity I): experiment (PMID 34862465); single-cell sequencing (PMID 29545365)
- Csf1r (colony stimulating factor 1 receptor): experiment (PMID 31988506); single-cell sequencing (PMID 29545365)
- Trem2 (triggering receptor expressed on myeloid cells 2): experiment (PMID 31988506)
- Lyz1 (lysozyme 1): reported as Lyz; experiment (PMID 34548614)
- Adgre1 (adhesion G protein-coupled receptor E1): reported as F4/80; experiment (PMID 31988506, 34862465); single-cell sequencing (PMID 29545365)
- Itgam (integrin alpha M): experiment (PMID 35132073)

Cell type: Macrophage, Aorta
Cell Ontology: CL:0000235
Papers: Genetic deficiency of cyclooxygenase-2 attenuates abdominal aortic aneurysm formation in mice. Cardiovascular research 2006 (PMID 17137566) | Single-Cell RNA-Seq Reveals the Transcriptional Landscape and Heterogeneity of Aortic Macrophages in Murine Atherosclerosis. Circulation research 2018 (PMID 29545365) | Pro-efferocytic nanoparticles are specifically taken up by lesional macrophages and prevent atherosclerosis. Nature nanotechnology 2020 (PMID 31988506) | Fate and State of Vascular Smooth Muscle Cells in Atherosclerosis. Circulation 2021 (PMID 34029141) | A major role of TWEAK/Fn14 axis as a therapeutic target for post-angioplasty restenosis. EBioMedicine 2019 (PMID 31395500) | Single-cell transcriptome analysis reveals cellular heterogeneity in the ascending aortas of normal and high-fat diet-fed mice. Experimental & molecular medicine 2021 (PMID 34548614) | Single-cell RNA sequencing identifies an Il1rn /Trem1 macrophage subpopulation as a cellular target for mitigating the progression of thoracic aortic aneurysm and dissection ++. Cell discovery 2022 (PMID 35132073) | Single-cell analysis of salt-induced hypertensive mouse aortae reveals cellular heterogeneity and state changes. Experimental & molecular medicine 2021 (PMID 34862465)
